GO term: cytoplasmic side of endosome membrane
Species: Homo sapiens
Database: Gene Ontology annotations
Description: The leaflet of the endosome membrane that faces the cytoplasm, including any protein embedded in, attached to, or peripherally associated with it.
Identifier: GO:0010009
Synonyms: external leaflet of endosome membrane; external side of endosome membrane
Parent terms: is a cytoplasmic side of membrane; part of endosome membrane
Child terms with annotated genes: cytoplasmic side of early endosome membrane (4); cytoplasmic side of late endosome membrane (4)
Aspect: cellular component
Evidence codes: IDA direct assay

Genes annotated directly (1):
- MICALL1 (MICAL like 1): located in, IDA PMID:19864458

Further genes annotated to more specific terms (7):
- CDIP1 (cell death inducing p53 target 1)
- LITAF (lipopolysaccharide induced TNF factor)
- LITAFD (LITAF domain containing)
- RAB21 (RAB21, member RAS oncogene family)
- RAB5A (RAB5A, member RAS oncogene family)
- SNX5 (sorting nexin 5)
- STARD3 (StAR related lipid transfer domain containing 3)
